lacidipine
Homo sapiens, DrugCentral

Targets (9):
- CYP3A4 (cytochrome P450 family 3 subfamily A member 4): pIC50 6.046; enzyme
- CACNA1C (calcium voltage-gated channel subunit alpha1 C): blocker; mechanism of action; ion channel
- ADORA3 (adenosine A3 receptor): pKi 5.642; gpcr
- CACNA1D (calcium voltage-gated channel subunit alpha1 D): blocker; mechanism of action; ion channel
- CYP2C9 (cytochrome P450 family 2 subfamily C member 9): pIC50 5.699; enzyme
- SLC6A2 (solute carrier family 6 member 2): pKi 5.245; transporter
- DRD3 (dopamine receptor D3): pKi 5.679; gpcr
- CYP2C19 (cytochrome P450 family 2 subfamily C member 19): pIC50 5.699; enzyme
- TBXAS1 (thromboxane A synthase 1): pIC50 5.771; enzyme
